Transcription factor: FLYWCH1 (FLYWCH-type zinc finger 1)
Species: Homo sapiens
Database: ChEA3 tissue library, urinary
Content: genes co-expressed with the factor in samples of this tissue

Co-expressed genes (300):
CIAO3, FAM3A, ZNF444, APBA3, ALDH16A1, TBC1D17, ABCB8, EMC10, CCDC24, C19orf25, OGFOD3, CORO7, GNPTG, TXNRD2, CLBA1, KLHL26, ZNF213, MGRN1, SLC26A11, NUBP2, EXD3, BRF1, SH2B1, DNAAF8, INTS11,
TBC1D10B, SCAMP4, ZNF707, FAAP20, SLC12A9, TIGD5, SLC35H1, CAPN10, INPP5E, ANKRD9, NFKBIB, PEX16, RNF215, ABHD17A, WDR90, CAPN15, TMEM120B, FCSK, AP5Z1, EPN1, FLCN, VPS9D1, UNKL, MIEF2, SNX15,
PLEKHH3, ENDOV, TMUB2, SAFB2, CCDC120, FBXO31, ASB6, NAGPA, METRN, RABEP2, RNH1, ASPSCR1, ANKS3, PPP1R37, POLL, MARCHF9, DPH1, FAM131A, CLN3, ZDHHC24, KLHDC4, MTG2, APC2, WDR13, TBXA2R,
STK11, CLCN7, PKN1, ABHD8, RP11-192H23.4, SLC27A1, INO80E, CSNK1D, TMPRSS9, TFEB, TSLIG3C, LRFN3, ABC7-42404400C24.1, OGFR, ZNHIT1, DDX51, ANKRD54, FBXL8, TRIM41, MIER2, PAK4, PIGQ, GRIN2C, RABL6, MS4A4E,
ABCB9, HAGHL, FEM1A, GATD1, REX1BD, PNPLA7, RILPL1, PRR5, OR1AB1P, TMEM8B, COQ4, CYB561A3, MAP3K10, ZFTRAF1, CC2D1A, LIN7B, DMWD, TBC1D24, C19orf47, DENND6B, PUS1, ZGLP1, CACNA1A, RPS27L, HEMK1,
ZFPM1, ASB16, ZNF517, GALNT9, SH2D3A, TSC22D4, SPACA9, MORN1, TSPAN10, ST3GAL2, OPA3, NICN1, RAB40C, MAP4K2, MLXIP, GGA1, ORAI2, AP5B1, IRGQ, COX6B2, OSBPL5, RPAP1, IBA57, DHRS7B, DNASE1,
CCDC159, AP5S1, RDH13, PIDD1, LRWD1, SAMD4B, PSPN, CHST12, PSMD9, PLD6, ARSA, NELFA, AKT2, FBXO6, POMT2, METTL21A, TRAPPC5, TTLL10, GALNS, MED22, CNBD2, PDCD6IPP2, CUEDC1, PLEKHJ1, DNAJA3,
TBL3, C15orf40, DMBX1, NEIL1, TMEM175, SPIRE2, FBXO44, PRRT3, STKLD1, PANO1, HS1BP3, PTCD1, TBX6, ALKBH4, P2RX4, KCNJ14, TMEM80, GLI4, SLC25A34, RBM23, ZNF316, MRI1, TECPR1, ING5, PIN1,
AP1M1, MAST3, PDLIM1P1, LMF1, MAGIX, AACS, GPN2, MAN1B1, RP11-347C12.3, ZNF787, TRIM65, MAP3K11, PGS1, IZUMO1, COG8, NCAPH2, RP5-859M6.1, FUT2BP, AC068044.1, SLC36A3, TMEM129, RILPL2, NBR2, STK25, IDO2,
FLT3LG, EVI5L, C1orf167, TPGS1, QTRT1, DUSP28, D2HGDH, RHOT2, ICAM4, RHBDD3, LTBP3, LA16C-431H6.6, DNAJC14, NCKAP5L, RP4-800G7.2, DOC2A, FGF22, TRPV1, ZNF771, NPLOC4, DAZAP1, GAA, UBE2L5, TNFRSF9, RP11-606M12.1,
ADAT3, COQ6, TRIM73, WDR83, PBOV1, BCAS4, DAPK2, AC074019.2, AC110926.4, GFI1B, BRICD5, FKBP8, IRF2BP1, TMC1, MORN3, MXD4, AC111200.2, GET4, VPS4A, SIRT2, COL20A1, TRUB2, TONSL, LY6G5B, OTP,
CYP3A43, HSPE1P10, AMDHD2, ITGA2B, KIF19, PPM1F, GRIN3B, FBXL16, CTD-2547L16.3, ZNF716, ZNF500, PRAM1, GNA11, ATAD3B, DRC8, KMT5C, IAPP, FASTK, FCRL2, KLHL21, PROSER3, MTND2P12, AMDHD1, PLA2G4C, LMF2
